Organism: Homo sapiens
Source: UniBind robust binding sites (part 3 of 3)
Method: ChIP-seq peaks with a well-placed motif match, within 1000 bases of a transcription start site; from most of the collection's experiments

Genes with a site, most supported first, continued:
LINC00667, ENSG00000264575, AP001496.2, TMEM200C, LOC121725015, AP001021.3, NDUFV2, ENSG00000265257, ENSG00000288939, AC006238.1, APCDD1, ENSG00000280302, ENSG00000289550, ANKRD20A5P, CYP4F35P, ESCO1, SNRPD1, AC091043.1, AC011731.1, IMPACT, ZNF521, CHST9, LOC107985126, CDH2, GAREM1,
LOC112268208, ZSCAN30, ZNF271P, AC011815.1, RMP24, ENSG00000278986, ELP2, SLC39A6, ENSG00000288917, AC055840.1, PIK3C3, LINC00907, ATP5F1A, HAUS1, ARK2N, HDHD2, C18orf32, AC100778.3, MIR1539, MBD1, ENSG00000289868, MEX3C, AC016383.2, MBD2, C18orf54,
STARD6, TCF4, ATP8B1-AS1, RNF152, TMX3, DOK6, RTTN, LOC105372180, ZNF407, ZNF407-AS1, ZNF516, ZNF516-DT, ZNF236, ZNF236-DT, SALL3, RBFA, TXNL4A, AC090360.1, ADNP2, CIRBP, LINC01775, AC092068.2, THOP1, ZNF77, GNA11,
NCLN, DOHH, CACTIN, EEF2, CHAF1A, MYDGF, DPP9, FEM1A, AC005523.1, KDM4B, LONP1, DUS3L, ENSG00000284490, TRIP10, PEX11G, MCOLN1, XAB2, PET100, ENSG00000268400, MCEMP1, ENSG00000269711, EVI5L, AC022146.2, RAB11B, MIR4999,
RAB11B-AS1, ZNF266, ENSG00000287275, UBL5, EIF3G, TYK2, KEAP1, DNM2, MIR638, YIPF2, TIMM29, SMARCA4, LDLR, PRKCSH, ODAD3, ECSIT, CNN1, ZNF833P, ENSG00000289985, ZNF441, ZNF440, ZNF563, ZNF799, ENSG00000268744, ZNF791,
ZNF490, TRIR, RAD23A, TRMT1, ENSG00000267598, DDX39A, NDUFB7, AKAP8L, AP1M1, AC020911.3, ENSG00000289330, C19orf44, CALR3, SLC35E1, LOC105372295, ENSG00000279977, GTPBP3, MVB12A, AC010319.3, PGLS, PGLS-DT, ELL, COPE, DDX49, SLC25A42,
GATAD2A, TSSK6, NDUFA13, ENSG00000258674, ATP13A1, ENSG00000266904, ZNF56P, ZNF93, ZNF66, ZNF85, ZNF430, ZNF714, ZNF100, ZNF675, AC006504.1, LINC00662, LINC02987, AC007795.1, UQCRFS1, UQCRFS1-DT, POP4, ENSG00000267245, GPATCH1, CEBPG, KCTD15,
AC010504.1, ENSG00000269811, ENSG00000279971, ZNF302, SCGB2B2, ENSG00000279329, ZNF599, FXYD1, TMEM147, TMEM147-AS1, COX6B1, ALKBH6, ENSG00000248101, LOC101927572, TBCB, POLR2I, ENSG00000279504, AC092295.1, ZNF260, ZNF567, ENSG00000225975, ZNF829, ZNF568, ZNF875, ZNF793,
ZNF793-AS1, AC011479.3, CATSPERG, TSLIG3C, MAP4K1, EIF3K, AC104534.1, HNRNPL, SARS2, MRPS12, FBXO27, ENSG00000269172, PAF1, MED29, MIR4530, PLEKHG2, TIMM50, PSMC4, ZNF546, PLD3, C19orf47, SERTAD3, SERTAD3-AS1, BLVRB, SPTBN4,
SNRPA, ACTMAP, RAB4B, ENSG00000171570, TGFB1, RPS19, RABAC1, DEDD2, ZNF526, GSK3A, ENSG00000279539, MEGF8, PHLDB3, SMG9, ZNF283, ZNF221, ZNF155, ZNF230, ZNF230-DT, ZNF234, ENSG00000289428, ZNF233, ENSG00000267173, ZNF285, ENSG00000267188,
ZNF229, ZNF180, PVR, MIR8085, RELB, ENSG00000267348, PPP1R37, PPP1R13L, POLR1G, ERCC1, OPA3, GIPR, DMPK, ENSG00000259339, HIF3A, CALM3, PPP5D1P, GNG8, AP2S1, ZC3H4, DHX34, ENSG00000288827, BICRA, AC010519.1, BICRA-AS2,
NOP53, LIG1, ZSWIM9, PPP1R15A, TULP2, GYS1, RUVBL2, ENSG00000267019, TRPM4, SCAF1, PRMT1, VRK3, ZNF473, JOSD2, C19orf48P, CTU1, ENSG00000268889, ZNF175, ENSG00000289967, ZNF649, ZNF614, ZNF836, ENSG00000267827, AC010320.1, ZNF610,
ZNF808, ZNF160, ZNF761, TPM3P9, PRPF31, TFPT, CNOT3, LENG1, LENG8, LENG8-AS1, LENG9, CDC42EP5, KMT5C, RPL28, ZNF628, ENSG00000269859, EPN1, AC008735.2, ZNF787, ZNF444, ZSCAN5A, ZSCAN5A-AS1, ZNF805, ZNF547, TRAPPC2B,
ENSG00000268133, ZNF749, ZNF772, ENSG00000268163, ENSG00000268266, ZNF419, ENSG00000268107, ZNF211, ZNF551, ENSG00000269026, ZNF776, ZNF418, ZSCAN18, ZNF544, ENSG00000283515, ZNF837, ZNF324B, ZNF446, AC012313.7, SLC27A5, AC012313.9, SH3YL1, ACP1, EIPR1, TRAPPC12,
ADI1, LOC124907725, RPS7, LOC124907726, MBOAT2, ENSG00000290023, ITGB1BP1, CPSF3, IAH1, ADAM17, ENSG00000271855, YWHAQ, LINC01954, RNA5SP85, LRATD1, ENSG00000279663, LINC01376, MIR4757, LAPTM4A, HS1BP3, ATAD2B, UBXN2A, ITSN2, NCOA1, GTF3C2,
GTF3C2-AS2, EIF2B4, SNX17, LINC01460, YPEL5, LBH, LCLAT1, DPY30, ENSG00000288937, BIRC6, LTBP1, PIRAT1, ATL2, DHX57, MORN2, THUMPD2, LINC01914, COX7A2L, ZFP36L2, LINC01126, PPM1B, ENSG00000273106, ENSG00000285542, TTC7A, CALM2,
ENSG00000273269, PPP1R21, ENSG00000272663, EML6, RPS27A, CLHC1, RNU6-221P, PNPT1, CCDC85A, LOC100129434, PAPOLG, REL, REL-DT, SANBR, AHSA2P, COMMD1, TMEM17, EHBP1, VPS54, LGALSL, ENSG00000223935, ACTR2, ENSG00000273763, SPRED2, AC023115.1,
C1D, PPP3R1, PPP3R1-AS1, AC017083.1, AAK1, GMCL1, MXD1, C2orf42, TGFA-IT1, TEX261, LOC105374796, ENSG00000258881, NAGK, AC007881.3, TPRKB, STAMBP, DGUOK, SUCLG1, ENSG00000289076, KCMF1, ENSG00000290085, MAT2A, IMMT, AC009309.1, MRPL35,
CHMP3, CHMP3-AS1, RNF103, IGKV3-7, ZNF514, ZNF2, ENSG00000289685, ZNF892, ENSG00000289370, CIAO1, NCAPH, ARID5A, KANSL3, ANKRD39, ACTR1B, LOC124900516, TMEM131, UNC50, COA5, REV1, CHST10, ENSG00000230140, RPL31, AC016738.1, BBIP1P1,
MAP4K4, AC007278.1, MERTK, CKAP2L, AC016721.1, CCDC93, ENSG00000279227, INSIG2, SCTR-AS1, RNU4ATAC, ENSG00000265451, TSN, ENSG00000224410, GYPC, AMMECR1L, AC012306.2, UGGT1, ENSG00000289982, VMA22, IMP4, LINC03124, ENSG00000230992, RAB3GAP1, DARS1, ENSG00000234645,
ENSG00000232606, ENSG00000287115, LINC01911, ACVR2A, ORC4, MBD5, ARL6IP6, PRPF40A, ERMN, RBMS1, TANK, ENSG00000224467, GCA, TTC21B, STK39, ENSG00000213981, GORASP2, DCAF17, METTL8, CYBRD1, ITGA6, AC078883.2, PDK1, ENSG00000225205, MAP3K20,
SP3, AC016737.1, OLA1, ATP5MC3, MTX2, AGPS, AGPS-DT, IFT70B, IFT70A, FKBP7, CWC22, ENSG00000236153, COL5A2, ASNSD1, ASDURF, ENSG00000286165, OSGEPL1, OSGEPL1-AS1, NABP1, ENSG00000288900, LOC729254, CAVIN2, DNAH7, PGAP1, MOB4,
C2orf69, LOC101927687, TYW5, MAIP1, NIF3L1, PPIL3, TMEM237, AC007279.2, ALS2, NOP58, CARF, WDR12, RAPH1, AC009965.1, Vault, NDUFS1, EEF1B2, CMKLR2, ZDBF2, METTL21A, IKZF2, AC079610.1, ENSG00000289002, BARD1, SNHG31,
ABCA12, RPL37A, RPL37A-DT, ENSG00000287498, RUFY4, GPBAR1, RNF25, STK36, CNPPD1, ENSG00000290093, ANKZF1, ATG9A, DNPEP, DNPEP-AS1, CHPF, TMEM198, STK11IP, FARSB, ACSL3, SLC19A3, SPHKAP, ITM2C, PSMD1, ARMC9, PDE6D,
NPPC, EIF4E2, TIGD1, MIR5001, SNORC, ENSG00000289129, ASB18, COPS8, COPS8-DT, AC104667.1, LRRFIP1, PER2, ENSG00000283635, HDAC4, NDUFA10, CAPN10, MTERF4, ENSG00000289253, PPP1R7, PASK, STK25, ENSG00000289555, DTYMK, ING5, ENSG00000233806,
LINC03100, ENSG00000291147, NRSN2, CSNK2A1, SRXN1, FKBP1A, ENSG00000274322, MIR6869, ZNF343, ENSG00000256566, NOP56, MIR1292, ITPA, ENSG00000289494, DNAAF9, ENSG00000288577, AP5S1, PCNA, SHLD1, TMX4, ENSG00000229766, MKKS, AL050403.2, DSTN, LINC00652,
LCDR, NAA20, XRN2, AL117332.1, LINC01721, SYNDIG1, ENTPD6, ENSG00000274414, ZNF337, ENSG00000226465, MCTS2, BCL2L1, PDRG1, CHMP4B, ZNF341-AS1, XPOTP1, PIGU, GGT7, MYH7B, EDEM2, CEP250, RBM39, ENSG00000289872, SCAND1, AAR2,
DLGAP4-AS1, NDRG3, DSN1, MROH8, RPN2, CTNNBL1, RALGAPB, ACTR5, MAFB, ZHX3, OSER1, SERINC3, YWHAB, AL008725.1, PIGT, LOC100131496, SULF2, SNORD12, SNORD12B, ENSG00000277967, RNF114, CEBPB-AS1, RN7SL672P, RIPOR3, RIPOR3-AS1,
NFATC2, ENSG00000280220, ENSG00000290004, STX16, STX16-NPEPL1, PSMA7, ADRM1, RTEL1-TNFRSF6B, RTEL1, ZBTB46, TPD52L2, ENSG00000268858, ENSG00000290226, UCKL1, PRPF6, AJ009632.2, MRPL39, HEMK2, LTN1, KRTAP19-7, SCAF4, URB1, ENSG00000256073, CFAP298, CFAP298-TCP10L,
ENSG00000223799, IL10RB, ITSN1, CRYZL1, DSCR9, AP001437.2, LINC00114, BRWD1, ENSG00000255568, HMGN1, WDR4, HSF2BP, RRP1B, ENSG00000288842, SLC19A1, SPATC1L, ENSG00000228404, MCM3AP, YBEY, DIP2A, ENSG00000289421, SLC25A18, AC008103.1, HIRA, MRPL40,
TRMT2A, RANBP1, ENSG00000290950, CRKL, UBE2L3, LOC107985532, MIR301B, ENSG00000284630, PPIL2, MAPK1, TOP3B, IGLVIV-53, CABIN1, GUCD1, KIAA1671, MYO18B, HPS4, SRRD, AL008638.4, MN1, PITPNB, TTC28-AS1, ENSG00000277460, MIR3199-1, MIR3199-2,
TTC28, HSCB, CHEK2, XBP1, Z93930.2, RHBDD3, EWSR1, THOC5, PES1, OSBP2, SELENOM, PIK3IP1, ENSG00000228839, AL096701.3, EIF4ENIF1, PISD, YWHAH-AS1, FBXO7, ENSG00000286592, ENSG00000288777, Z82215.1, MYH9, MYH9-DT, AL022313.2, ENSG00000100101,
NOL12, MIR6820, CSNK1E, ENSG00000291015, CBY1, FAM227A, JOSD1, GTPBP1, RPL3, SNORD43, ATF4, TMA7B, TNRC6B, ENSG00000261202, MRTFA, TEF, TOB2, ENSG00000289841, PHF5A, CCDC134, SMDT1, NDUFA6, NDUFA6-DT, AL021878.2, POLDIP3,
Z93241.1, RNU12, ATP5MGL, ARFGAP3, TTLL1, MCAT, TTLL12, PRR5, PRR5-ARHGAP8, ATXN10, ENSG00000289044, BRD1, TUBGCP6, ENSG00000288871, SETMAR, ARL8B, EDEM1, AC026202.2, AC026202.3, EMC3, ENSG00000291224, BRK1, VHL, IRAK2, GHRLOS,
SEC13, HRH1, ENSG00000288969, RPL13AP27, RNU6-377P, CAND2, RPL32, CHCHD4, TMEM43, XPC, LSM3, CCDC174, SH3BP5, HACL1, BTD, GALNT15, DPH3, OXNAD1, AC090948.2, UBE2E2, UBE2E2-DT, THRB, ENSG00000228791, NEK10, AC099535.2,
RBMS3, RBMS3-AS3, FBXL2, LOC124909362, UBP1, PDCD6IP, PDCD6IP-DT, LRRFIP2, ENSG00000290046, ACVR2B, ACVR2B-AS1, SCN5A, XIRP1, ENSG00000287958, ZNF621, AC099541.1, CTNNB1, LOC124906232, HHATL, HHATL-AS1, AC006059.4, TCAIM, AC104187.1, ZNF35, ENSG00000236869,
KIAA1143, KIF15, EXOSC7, ZDHHC3, SACM1L, ENSG00000230530, FYCO1, ENSG00000288717, CCRL2, CCR5AS, LRRC2, CRIPTO, CCDC12, NBEAL2, SETD2, ENSG00000227398, KIF9, KLHL18, MAP4, CDC25A, NME6, ENSG00000289043, CCDC51, TMA7, ARIH2,
ARIH2OS, WDR6, NDUFAF3, DALRD3, LAMB2, NICN1, ENSG00000283189, RBM6, LSMEM2, HYAL3, NAA80, NPRL2, CYB561D2, ENSG00000272104, CISH, MAPKAPK3, MANF, ENSG00000288988, WDR82, GLYCTK, TNNC1, GNL3, PBRM1, RFT1, DCP1A,
CACNA2D3-AS1, RPP14, HTD2, PXK, ATXN7, SCAANT1, PSMD6, ADAMTS9, MAGI1-IT1, UBA3, PDZRN3-AS1, AC017015.2, CGGBP1, ZNF654, LOC128031834, NSUN3, DHFR2, EPHA6, LOC124909397, TBC1D23, AC129803.1, TOMM70, SENP7, PCNP, RPL24,
ENSG00000244119, CBLB, ENSG00000288848, IFT57, CIP2A, DZIP3, PHLDB2, GTPBP8, AC074044.1, USF3, ATP6V1A, AC108693.2, QTRT2, CCDC191, ZBTB20, ENSG00000288896, RNU6-1200P, RPS26P21, TMEM39A, TIMMDC1, ENSG00000272662, ADPRH, ENSG00000272967, RPL10P7, GSK3B,
LRRC58, BTNL12P, AC126182.3, RABL3, GTF2E1, STXBP5L, ARPC1AP1, ENSG00000288868, KALRN, ENSG00000244286, RNA5SP137, DAGARR, ZNF148, ENSG00000289324, FAM86JP, LINC02614, AC092903.2, KLF15, PLXNA1, TPRA1, SEC61A1, EEFSEC, RUVBL1, ENSG00000242992, CNBP,
LOC105374101, HMCES, AC137695.3, TMCC1, TMCC1-DT, TRH, ENSG00000249846, FAM86HP, LOC100420298, UBA5, ACAD11, CDV3, TOPBP1, ENSG00000291042, SRPRB, AC080128.2, AMOTL2, PCCB, DBR1, ARMC8, SLC25A36, RNF7, ENSG00000285558, XRN1, PLS1,
U2SURP, U2SURP-AS1, DIPK2A, ENSG00000244358, GYG1, WWTR1, WWTR1-AS1, COMMD2, RNF13, ENSG00000239351, SLC33A1, ENSG00000284952, LOC105374174, CCNL1, RNA5SP146, AC092944.1, GFM1, IQCJ-SCHIP1, NMD3, ENSG00000206120, MYNN, FNDC3B, NLGN1, ZMAT3, ZNF639,
NDUFB5, MRPL47, ENSG00000288698, FXR1, DNAJC19, SOX2-OT, ATP11B, ENSG00000240063, LAMP3, SNHG33, KLHL24, LOC107986163, TRA2B, ENSG00000197099, MASP1, LOC101929130, BCL6, ENSG00000289331, AC068295.1, TPRG1, ENSG00000234076, GMNC, AC106706.1, LINC01968, AC106706.2,
XXYLT1-AS2, RN7SL36P, PPP1R2, AC069213.1, TNK2, ENSG00000224614, TFRC, ZDHHC1P1, FBXO45, WDR53, NCBP2, NCBP2AS2, DLG1, DLG1-AS1, ZNF718, PCGF3-AS1, TMEM175, GAK, UVSSA, NSD2, NELFA, POLN, HAUS3, ENSG00000290263, FAM193A,
NOP14, GRK4, MRFAP1, MRFAP1L1, CFAP184-OT1, ABLIM2, ENSG00000290015, ACOX3, WDR1, CPEB2, CPEB2-DT, FBXL5, ZBED11, ENSG00000288606, TAPT1, TAPT1-AS1, NCAPG, DCAF16, KCNIP4, PPARGC1A, ENSG00000289201, PI4K2B, SEPSECS, ENSG00000281501, STIM2,
STIM2-AS1, PCDH7, RELL1, RPL9, SMIM14, SMIM14-DT, NSUN7, ENSG00000287182, GUF1, FRYL, OCIAD1, DCUN1D4, SCFD2, FIP1L1, ENSG00000282278, ENSG00000287534, CLOCK, ENSG00000272969, CEP135, PAICS, PPAT, SRP72, ENSG00000289393, REST, AC013724.1,
UBA6, UBA6-DT, UTP3, DCK, SLC4A4, NAAA, ART3, ENSG00000289515, ENSG00000233860, CCNI, ENSG00000289496, CCNG2, ENSG00000289379, ANXA3, BMP2K, BMP2K-DT, HNRNPD, ENSG00000272677, HNRNPDL, COPS4, GPAT3, RN7SL552P, ARHGAP24, MAPK10, PTPN13,
GPRIN3, UNC5C, ENSG00000271474, MIR3684, ADH5, LOC100507053, MTTP, TRMT10A, PPP3CA, PPP3CA-DT, NFKB1, AF213884.3, MANBA, SLC9B2, TET2, GSTCD, INTS12, SGMS2, SEC24B, SEC24B-AS1, EGF, AP1AR, ENSG00000260526, HAVCR1P2, ENSG00000291201,
METTL14, METTL14-DT, MYOZ2, GTF2IP12, ENSG00000291203, MAD2L1, ENSG00000250938, AC053545.1, BBS12, ENSG00000224786, FGF2, ENSG00000251526, LINC01091, HSPA4L, LARP1B, ENSG00000280711, JADE1, SCLT1, C4orf33, ELF2, NDUFC1, NAA15, RAB33B, RAB33B-AS1, AC112236.2,
TBC1D9, ENSG00000273472, INPP4B, GAB1, AC097658.3, TTC29, NR3C2, ENSG00000287292, RPS3A, ENSG00000231841, ENSG00000250622, FAM218A, KLHL2, TMEM192, AC080188.1, ENSG00000289249, HAND2-AS1, LOC105377543, FBXO8, CEP44, WDR17, SPATA4, ENSG00000251504, ENSG00000177822, DCTD,
ING2, ING2-DT, TRAPPC11, RWDD4, AC107222.2, AC099343.2, ACSL1, CYP4V2, FLJ38576, FRG1, FRG1-DT, ENSG00000271119, ENSG00000291055, IRX4, ENSG00000249116, MTRR, FASTKD3, ROPN1L, ENSG00000250600, OTULIN, OTULIN-DT, ANKH, ZNF622, ENSG00000289112, ENSG00000243538,
C5orf22, DROSHA, GOLPH3, ENSG00000272086, RPL27P10, SUB1, ADAMTS12, SLC1A3, NIPBL, NIPBL-DT, PRKAA1, ENSG00000288911, RPL37, RNU7-161P, PLCXD3, FBXO4, GHR, TMEM267, AC114956.3, PAIP1, FGF10, FGF10-AS1, ACTBL2, ENSG00000250961, ENSG00000276214,
PDE4D, DEPDC1B, ENSG00000287434, SMIM15, ENSG00000251279, CENPH, ENSG00000280187, KGD4, CDK7, AK6, RAD17, TAF9, BDP1, MAP1B, ENSG00000285804, TNPO1, ENSG00000249085, BTF3, ENSG00000272525, ANKRA2, UTP15, NSA2, GFM2, ANKDD1B, POC5,
SV2C, ENSG00000248127, ZBED3, ZBED3-AS1, PDE8B, SCAMP1, SCAMP1-AS1, ARSB, ENSG00000213755, TENT2, RPS23, COX7C, RASA1, CCNH, ENSG00000285190, MEF2C-AS1, SLF1, KIAA0825, AC025766.1, GLRX, FABP5P5, RIOK2, AC008883.3, GIN1, PPIP5K2,
ENSG00000224032, SNORA13, APC, RNU6-482P, ENSG00000250045, SRP19, REEP5, DCP2, TRIM36, PGGT1B, AC008494.3, CCDC112, ENSG00000249433, TMED7, TMED7-TICAM2, ATG12, AP3S1, SEMA6A, SEMA6A-AS2, TNFAIP8, SRFBP1, SNCAIP, ENSG00000272139, SNX24, PHAX,
PRRC1, SLC12A2, SLC12A2-DT, FBN2, CHSY3, HINT1, RAPGEF6, LINC02863, HSPA4, AC113410.4, C5orf15, SKP1, AC005355.1, SAR1B, C5orf24, KLHL3, ENSG00000232174, CTNNA1, CTNNA1-AS1, DNAJC18, PURA, SRA1, APBB3, SLC35A4, WDR55,
ENSG00000288892, TAF7, ENSG00000288095, PCDHGC3, ARHGAP26, NR3C1, YIPF5, KCTD16, PRELID2, GPR151, ADRB2, ENSG00000275871, MIR143, CSNK1A1, HMGXB3, TIGD6, RBM22, GPX3, CCDC69, GM2A, ATOX1, CNOT8, MRPL22, HAVCR2, MED7,
ADAM19, ADRA1B, CCNJL, ZBED8, SLU7, HMMR, NUDCD2, SLIT3, LINC01366, ENSG00000288615, KCNIP1, ENSG00000253348, EFCAB9, ERGIC1, RPL26L1, RPL26L1-AS1, MSX2, SFXN1, ENSG00000280139, UIMC1, LMAN2, CLK4, ZNF354A, ZNF354C, HMGB3P22,
LOC102725231, CNOT6, MGAT1, ENSG00000280161, LINC01962, TRIM41, RACK1, SNORD95, EXOC2, ENSG00000271727, BPHL, SLC22A23, ECI2, ECI2-DT, AL136309.4, FARS2, LYRM4, AL031123.2, AL139095.5, RIOK1, CAGE1, DSP, DSP-AS1, BLOC1S5, BLOC1S5-TXNDC5,
SLC35B3, ENSG00000285219, LOC100422564, ENSG00000237685, SMIM13, NEDD9, NOL7, ENSG00000261071, ENSG00000271888, MYLIP, ENSG00000288812, NUP153, ENSG00000272269, RNU6-263P, SOX4, NRSN1, ENSG00000288851, H3C2, H1-2, H4C3, H1-4, ENSG00000216331, H4C5, H2BC8, H2AC8,
H4C6, HMGN4, ZNF204P, LINC01012, ZSCAN26, ENSG00000276302, ENSG00000225173, ENSG00000235290, PRR3, GNL1, PPP1R10, DHX16, FLOT1, IER3, RN7SL353P, VARS2, MICB, MICB-DT, PRRC2A, ENSG00000289375, CSNK2B, GPANK1, ENSG00000263020, DDAH2, VARS1,
HSPA1B, SNORD48, SNHG32, NEU1, FKBPL, PPT2, PPT2-EGFL8, LOC100507547, ENSG00000285085, AGPAT1, GPSM3, AL645941.3, SLC39A7, RXRB, VPS52, RPS18, DAXX, SYNGAP1, RPL7P25, SNRPC, ARMC12, ENSG00000232909, BRPF3, ENSG00000246982, KCTD20,
PXT1, STK38, SRSF3, CDKN1A, DINOL, C6orf89, MTCH1, TBC1D22B, TMEM217, TMEM217B, ENSG00000229559, BTBD9, SAYSD1, KIF6, ENSG00000124593, TBCC, BICRAL, TTBK1, XPO5, POLH, AL136131.3, TMEM63B, MRPL14, HSP90AB1, RCAN2,
RCAN2-DT, ADGRF5, LOC100505985, ENSG00000218143, BAG2, ENSG00000226803, LINC00680, LOC101927293, ENSG00000283352, LMBRD1, FAM135A, FAM135A-AS1, EEF1A1, COX7A2, CDC50A, TMEM30A-DT, ENSG00000235357, AL359715.1, TPBG, ENSG00000286875, PGM3, RWDD2A, SNAP91, CEP162, SNX14,
SYNCRIP, ENSG00000271793, SNHG5, SNORD50B, ZNF292, LOC124901355, SLC35A1, ORC3, RARS2, AKIRIN2, PNRC1, SRSF12, LYRM2, ENSG00000224944, UFL1, ENSG00000233797, MMS22L, MIR2113HG, CCNC, POPDC3, SOBP, OSTM1, FCF1P5, Z97989.1, TRAF3IP2,
FYN, FYN-DT, ENSG00000288916, ENSG00000234117, GOPC, PLN, PKIB, SMPDL3A, AL354936.1, RNF217-AS1, NCOA7, TRMT11, RNF146, ECHDC1, ARG1, MED23, ENPP3, MIR548AJ1, SLC18B1, AL591115.1, TBPL1, LOC128092253, HBS1L, LOC124901405, MTFR2,
TNFAIP3, ENSG00000237499, ENSG00000218499, CCDC28A, CCDC28A-AS1, REPS1, CITED2, ADGRG6, PHACTR2, LTV1, SF3B5, STX11, EPM2A, STXBP5-AS1, SASH1, UST, GINM1, KATNA1, LATS1, LOC645967, RAET1E, ENSG00000285991, RAET1K, PPP1R14C, AL133260.2,
MTRF1L, TIAM2, ENSG00000288910, ZDHHC14, AL117344.2, SYTL3, EZR, EZR-AS1, MRPL18, TCP1, AL023775.2, RNASET2, ENSG00000249141, CEP43, Z94721.1, MIR3939, ENSG00000272980, AL109924.4, AL354892.1, AL354892.2, AC093627.7, LOC116435278, AC093734.1, TMEM184A, PSMG3,
PSMG3-AS1, LOC107986760, ENSG00000288792, AMZ1, MIR589, RNF216, ENSG00000235944, ENSG00000291099, USP42, CYTH3, DAGLB, KDELR2, ZDHHC4, ZNF12, TMEM106B, POLR1F, SP4, ENSG00000290069, TOMM7, ENSG00000286703, HYCC1, NUP42, PALS2, OSBPL3, HIBADH,
CPVL, CHN2, AC004593.2, AQP1, DPY19L1, LINC03013, SEPTIN7, SEPTIN7-DT, AC007349.2, VPS41, RALA, AC004837.4, MPLKIP, SUGCT, COA1, POLR2J4, ENSG00000273432, ENSG00000290872, DBNL, ENSG00000288746, MYL7, CAMK2B, TMED4, AC004938.2, OGDH,
ZMIZ2, PPIA, PURB, ENSG00000224547, HUS1, GRB10, AC004830.2, SEC61G, SEC61G-DT, LANCL2, ZNF138, ENSG00000289108, GUSB, TPST1, RABGEF1, AC027644.3, ENSG00000230295, SBDS, POM121, AC211476.2, BUD23, DNAJC30, EIF4H, GTF2IRD1, RCC1L,
RHBDD2, STYXL1, MDH2, ENSG00000213549, HSPB1, AC004921.2, RUNDC3B, ADAM22, CFAP69, ENSG00000289836, AC002456.1, FZD1, FAM133B, GNG11, BET1, CASD1, PPP1R9A, PON2, DLX5, CCZ1P1, ZNF789, MCM7, AP4M1, AC092849.2, LRCH4,
FBXO24, ACTL6B, GNB2, PLOD3, ZNHIT1, FIS1, IFT22, NAPEPLD, DPY19L2P2, RELN, ORC5, SRPK2, CCDC71L, PRKAR2B, DUS4L, COG5, DUS4L-BCAP29, CBLL1, CBLL1-AS1, ENSG00000226965, IMMP2L, TMEM168, SMIM30, ENSG00000289630, CAV2,
CAPZA2, ENSG00000275359, ENSG00000276100, LSM8, TSPAN12, AASS, ENSG00000234418, ASB15, PRRT4, STRIP2, UBE2H, ENSG00000244036, KLHDC10, MKLN1, MKLN1-AS, LOC101928782, LRGUK, BPGM, AGBL3, WDR91, STMP1, ENSG00000223657, CREB3L2-AS1, TRIM24, LUC7L2,
AC083880.1, HIPK2, NDUFB2, NDUFB2-AS1, MRPS33, ENSG00000286171, AC073140.2, RNY1, GHET1, ATG9B, ABCF2, ABCF2-H2BK1, SMARCD3, AC005486.1, UBE3C, NCAPG2, VIPR2, MIR7160, MCPH1, MCPH1-DT, ERI1, AC022784.6, TNKS, LOC105379242, CTSB,
ZDHHC2, PCM1, PSD3, ENSG00000280215, POLR3D, MIR320A, PPP3CC, R3HCC1, ENTPD4, ENSG00000253390, SLC25A37, DOCK5, KCTD9, CDCA2, ENSG00000253100, ENSG00000254178, BNIP3L, SDAD1P1, TRIM35, PTK2B, CCDC25, ESCO2, ELP3, EXTL3, INTS9,
HMBOX1, AC108449.2, HMGB1P23, LOC105379350, SARAF, AC044849.1, GSR, PLPBP, AP006545.3, BAG4, LSM1, LETM2, FGFR1, TM2D2, SFRP1, AC113133.1, MIR486-1, MIR486-2, KAT6A, POLB, FNTA, SNAI2, ENSG00000288761, LINC02984, CHCHD7,
PLAG1, YTHDF3, ENSG00000270673, ARMC1, RRS1, RRS1-DT, ENSG00000285655, MYBL1, VCPIP1, C8orf44-SGK3, ENSG00000245910, CSPP1, COPS5, LACTB2, XKR9, ENSG00000285579, TERF1, STAU2-AS1, GDAP1, PEX2, ENSG00000288756, AC009686.2, TPD52, LRRCC1, WWP1,
WWP1-AS1, MMP16, ENSG00000253553, OSGIN2, TMEM64, LOC124906712, OTUD6B, OTUD6B-AS1, TRIQK, CDH17, FSBP, NDUFAF6, TP53INP1, PLEKHF2, SDC2, MTDH, RPL30, ENSG00000288752, ERICH5, VPS13B, VPS13B-DT, COX6C, AC105328.1, NCALD, RRM2B,
ENSG00000246263, ENSG00000253320, AC025370.1, ZFPM2, OXR1, ENSG00000253582, EIF3E, EIF3H, UTP23, MIR3610, MED30, EXT1, MTBP, MRPL13, NDUFB9, TATDN1, MTSS1, LINC00964, LOC105375743, SQLE, SQLE-DT, NSMCE2, WASHC5, TRIB1, EFR3A,
MIR7848, ST3GAL1, ENSG00000261220, ENSG00000289050, TRAPPC9, CHRAC1, AGO2, LOC101928087, ZNF696, ENSG00000272172, ZC3H3, RN7SKP175, AC067930.8, GFUS, CYC1, SHARPIN, MAF1, VPS28, GPT, RECQL4, LRRC14, ZNF7, COMMD5, ZNF252P-AS1, ZNF252P,
VLDLR, CDC37L1, CDC37L1-DT, PLGRKT, NFIB-AS1, AL137017.1, SNAPC3, CCDC171, MLLT3, CDKN2A, CDKN2B-AS1, AL449423.1, CDKN2B, DMRTA1, LINC01239, CAAP1, PLAA, IFT74-AS1, C9orf72, LINGO2, AL162388.2, B4GALT1-AS1, B4GALT1, PRSS3P4, UBE2R2-AS1,
UBAP2, RN7SKP114, ENSG00000288949, IL11RA, UNC13B, TESK1, ENSG00000288586, LOC101926948, TMEM8B, HINT2, RECK, RNF38, AL512604.3, EBLN3P, SLC25A51, ENSG00000229273, GLIDR, AL161457.1, C9orf85, ZFAND5, DNAJB5P1, CENPP, NOL8, ASPN, IPPK,
CARD19, LOC101927993, PTCH1, AL161729.1, NCBP1, TRMO, AL499604.1, NANS, ERP44, INVS, TEX10, ZNF189, MRPL50, SMC2, ABCA1, AL359182.1, FKTN, FKTN-AS1, ENSG00000234323, AL512649.2, ELP1, ABITRAM, TMEM245, SVEP1, INIP,
SNX30, SNX30-DT, SLC31A2, PRPF4, CDC26, POLE3, C9orf43, RGS3, ENSG00000282897, AKNA, TNC, ENSG00000234692, CDK5RAP2, C5, CNTRL, GSN-AS1, TTLL11, NDUFA8, MORN5, PSMB7, GOLGA1, PPP6C, PBX3, LRSAM1, RPL12,
EEIG1, PTGES2, PTGES2-DT, URM1, DYNC2I2, ENSG00000204055, NTMT1, UBE2V1P4, NCS1, ENSG00000289933, ABL1, LOC128092248, FIBCD1, ENSG00000289000, POMT1, GTF3C4, DDX31, GTF3C5, LOC105376306, MIR6877, FAM163B, UBAC1, NACC2, LINC02846, PMPCA,
ENTR1, SEC16A, C9orf163, CCDC183, PHPT1, SSNA1, ANAPC2, CIMIP2A, ENSG00000228543, MID1, PIR, ZRSR2, PHKA2, ENSG00000286724, ENSG00000238123, BCOR, USP9X, KDM6A, OTUD5, RNU6-722P, ENSG00000288908, KDM5C, TSR2, MTMR8, FTX,
BRWD3, LOC124905202, ENSG00000213704, BEX1, BEX4, SLC25A53, ENSG00000271421, PLS3-AS1, DANT2, LINC03098, CUL4B, MCTS1, UTP14A, CCDC160, RBMX, SNORD61, HCFC1, ZFY, AC006157.1, ENSG00000114374, ENSG00000286009, UTY, KDM5D, KDM5D-DT

Transcription factor: TBX5 (T-box transcription factor 5)
